atrium
Homo sapiens, TISSUES (Jensen lab), knowledge channel; confidence from 1 to 5

In the heart, the atrium is an upper chamber found on both sides of the heart. The left atrium receives red, oxygenated blood from the lungs by way of the pulmonary veins. The right atrium receives dark red blood from the other parts of the body.

Identifier: BTO:0000903
Parent terms: part of heart
Aspect: BrendaTissueOBO

Genes annotated directly: confidence 4, UniProtKB-RC (4):
- KCNJ12 (potassium inwardly rectifying channel subfamily J member 12)
- KCNAB1 (potassium voltage-gated channel subfamily A regulatory beta subunit 1)
- KCNH2 (potassium voltage-gated channel subfamily H member 2)
- WDR6 (WD repeat domain 6)
